Gene list: Acatalasemia
Species: Homo sapiens
Database: Enrichr library Rare Diseases AutoRIF ARCHS4 Predictions
Set type: genes associated with a disease
Resource: https://amp.pharm.mssm.edu/geneshot/

Genes (200):
ACSM2A, SERPIND1, GCKR, MAT1A, C8A, ISY1-RAB43, F9, SULT2A1, CFHR5, SERPINA4, APOC4-APOC2, F7, AHSG, HPR, SLC25A47, F2, ABCB11, UGT2B10, CFHR1, HPX, ADH1A, CYP8B1, HRG, UGT2B7, RBP4,
ACSL1, ABCD1, PON1, HP, FGA, EPHX1, MST1P2, PROC, POR, G6PC1, HAO1, NR1I2, ACSM5, BAAT, FETUB, CYP27A1, HPN, C4B, CYP2D6, CES1, HGFAC, SDS, PGLYRP2, TMPRSS6, HAL,
AOX1, ASGR1, APCS, FGG, AKR1C4, SERPINA1, C4BPA, SLC22A1, SAA4, CFI, C5, CYP2C9, SERPINF2, PLGLB2, C2, UGT2B4, BHMT, AMBP, CFHR3, ARG1, SLC2A2, HYAL1, SEC16B, RP5-966M1.6, ITIH4,
AFM, FCGRT, C4A, OTC, BHMT2, TF, GRN, PAH, FTCD, ACAA1, C3, APOC2, CPN1, HPD, CYP2A6, ORM2, UGT1A3, ITIH1, GLYAT, ASL, FGL1, SEPHS2, MGAT1, CERS2, APOC1,
NUCB1, GLUD1, SLC39A14, MTND4P20, ABCB4, RBP5, HGD, FGB, ASGR2, ANG, GAA, F5, C6, PCK2, MASP2, HSD17B6, APOH, KNG1, AMDHD1, UGT1A9, SLC38A3, SERPINA7, ABCG8, UROC1, MST1,
GLYCTK, CYP4A11, F11, APOM, F13B, APOF, PIPOX, SLCO1B1, CFHR4, CP, APOC3, CYP4F3, SLC10A1, ACSM2B, AGT, VTN, C9, GJB1, GNMT, AGXT2, CRYAA, RP4-608O15.3, IL13RA1, FMO3, TAT,
MBL2, GYS2, CPB2, ABCC2, CYP4A22, ITIH2, ACOX2, CYP2E1, FCN2, ABCG5, CFB, ANGPTL3, OSGIN1, ORM1, C3P1, AGXT, DPYS, SNTB1, PRODH2, C1RL, SLC22A7, NINJ1, A1CF, F12, ADH4,
MAN2B1, INHBC, LRG1, PLG, ADH6, MLXIPL, APOA2, CFHR2, TDO2, A2M, GBP7, CYP2C8, PC, C8B, HAO2, ACOT12, UGT1A4, ALDH4A1, SERPINA11, ITIH3, APOA5, SMLR1, SERPINA5, SERPINC1, ALB
